microRNA set: GO0004332 fructose bisphosphate aldolase activity
Species: Rattus norvegicus
Database: miEAA, miRWalk GO mature

microRNAs (1):
- rno-miR-122-5p
